Organism: Homo sapiens
Source: SMPDB, Enrichment Map gene sets

Genes (15):
- ALDOA (aldolase, fructose-bisphosphate A)
- DERA (deoxyribose-phosphate aldolase)
- FBP1 (fructose-bisphosphatase 1)
- G6PD (glucose-6-phosphate dehydrogenase)
- GPI (glucose-6-phosphate isomerase)
- PFKL (phosphofructokinase, liver type)
- PGD (phosphogluconate dehydrogenase)
- PGLS (6-phosphogluconolactonase)
- PGM1 (phosphoglucomutase 1)
- PRPS1L1 (phosphoribosyl pyrophosphate synthetase 1 like 1)
- RBKS (ribokinase)
- RPE (ribulose-5-phosphate-3-epimerase)
- RPIA (ribose 5-phosphate isomerase A)
- TALDO1 (transaldolase 1)
- TKT (transketolase)

Pathway: Transaldolase Deficiency
Identifier: SMP0000520
